# integral component of endoplasmic reticulum membrane (GO:0030176)

Organism: Drosophila melanogaster
Source: FlyEnrichr library GO Cellular Component 2018
Set type: genes annotated to a Gene Ontology cellular component

Genes (51):
- Baldspot (baldspot)
- bond (james bond)
- CG1317 (uncharacterized protein)
- CG14511 (uncharacterized protein)
- CG16904 (uncharacterized protein)
- CG17821 (uncharacterized protein)
- CG18609 (uncharacterized protein)
- CG30008 (uncharacterized protein)
- CG31141 (uncharacterized protein)
- CG31522 (uncharacterized protein)
- CG31523 (uncharacterized protein)
- CG33110 (uncharacterized protein)
- CG4293 (uncharacterized protein)
- CG5326 (uncharacterized protein)
- CG6660 (uncharacterized protein)
- CG7011 (uncharacterized protein)
- CG7218 (uncharacterized protein)
- CG8534 (uncharacterized protein)
- CG9175 (uncharacterized protein)
- CG9458 (uncharacterized protein)
- CG9459 (uncharacterized protein)
- crc (cryptocephal)
- Der-2 (Derlin-2)
- Dolk (Dolichol kinase)
- Efr (ER GDP-fucose transporter)
- Elo68alpha (Elongase 68alpha)
- Elo68beta (Elongase 68beta)
- eloF (elongase F)
- Elovl7 (ELOVL fatty acid elongase 7)
- Fitm (Fat storage inducing transmembrane protein)
- LBR (Lamin B receptor)
- meigo (medial glomeruli)
- Papst2 (PAPS transporter 2)
- PIG-A (Phosphatidylinositol glycan anchor biosynthesis class A)
- PIG-G (Phosphatidylinositol glycan anchor biosynthesis class G)
- PIG-V (Phosphatidylinositol glycan anchor biosynthesis class V)
- por (porcupine)
- Seipin (seipin)
- shams (shams)
- sit (stuck in traffic)
- sll (slalom)
- SMSr (Sphingomyelin synthase related)
- Spase12 (Spase 12-subunit)
- Spp (Signal peptide peptidase)
- SppL (Signal peptide peptidase-like)
- Sras (severas)
- ste24a (prenyl protease type I)
- ste24b (ste24b prenyl protease type I)
- ste24c (ste24c prenyl protease type I)
- Use1 (Unconventional SNARE in the ER 1)
- Xxylt (Xyloside xylosyltransferase)
